AGAMMAGLOBULINEMIA
Homo sapiens, Enrichr library ClinVar 2025

Set type: genes associated with a disease
Resource: https://www.ncbi.nlm.nih.gov/clinvar/

Genes (9):
BLNK, LRRC8A, POLA1, IGLL1, CD79B, TCF3, PIK3R1, CD79A, SLC39A7
